InterPro Predicted Protein Domain Annotations
Organism: Homo sapiens
Source: Harmonizome
Protein domains predicted for gene products based on sequence similarity to known domain signatures

XPG N-terminal: ASTE1, ERCC5, EXO1, FEN1, GEN1
Ribosomal protein S13-like, H2TH: NEIL1, NEIL2, NEIL3, RPS18
Dexamethasone-induced protein: DEXI
N1221-like: STRIP1, STRIP2
Chromatin modification-related protein Eaf7/MRGBP: MRGBP
40S ribosomal protein S1/3, eukaryotes: RPS3A
Runx, C-terminal domain: RUNX1, RUNX2, RUNX3
NADH:ubiquinone oxidoreductase, subunit b14.5b: NDUFC2, NDUFC2-KCTD14
Dual specificity testis-specific protein kinase 1: TESK1
Prion-like protein Doppel: PRND
Insulin receptor-related protein: INSRR
CTF transcription factor/nuclear factor 1, N-terminal: NFIA, NFIB, NFIC, NFIX
Uncharacterised protein family FPL: CLEC16A
Molybdopterin converting factor, subunit 1: MOCS2
Aconitase, mitochondrial-like: ACO2
Voltage gated sodium channel, alpha-4 subunit: SCN4A
Matrix metalloproteinase-14: MMP14
Wolframin family: WFS1
Initiation factor 2B alpha/beta/delta: MRI1
Ima1, N-terminal domain: TMEM201
Xin actin-binding repeat-containing protein 2: XIRP2
ARF7 effector protein, C-terminal: ARL14EP, ARL14EPL
RHO protein GDP dissociation inhibitor: ARHGDIA, ARHGDIB, ARHGDIG
Potassium/sodium hyperpolarization-activated cyclic nucleotide-gated channel 4: HCN4
Translation initiation factor 2, alpha subunit: EIF2S1
Transaldolase: TALDO1
Bile acid:sodium symporter/arsenical resistance protein Acr3: SLC10A1, SLC10A2, SLC10A3, SLC10A4, SLC10A5, SLC10A6
Casein, beta: CSN2
CST complex subunit Stn1: STN1
Aminoacyl-tRNA synthetase, class Ia: IARS1, IARS2, LARS1, LARS2, VARS1, VARS2
